Organism: Homo sapiens
Source: miEAA, miRTarBase mature

microRNAs (1):
hsa-miR-124-3p

microRNA set: CALCRL
